GO term: cytoplasmic dynein complex
Species: Xenopus laevis
Database: Gene Ontology annotations
Description: Any dynein complex with a homodimeric dynein heavy chain core that catalyzes movement along a microtubule. Cytoplasmic dynein complexes participate in many cytoplasmic transport activities in eukaryotes, such as mRNA localization, intermediate filament transport, nuclear envelope breakdown, apoptosis, transport of centrosomal proteins, mitotic spindle assembly, virus transport, kinetochore functions, and movement of signaling and spindle checkpoint proteins. Some complexes participate in intraflagellar transport. Subunits associated with the dynein heavy chain mediate association between dynein heavy chain and cargoes, and may include light chains and light intermediate chains.
Identifier: GO:0005868
Parent terms: is a dynein complex
Aspect: cellular component
Evidence codes: IEA electronic annotation; ISS sequence or structural similarity

Genes annotated directly (1):
- tpr.S (translocated promoter region, nuclear basket protein S homeolog): part of, ISS

Genes annotated directly: part of, IEA (12):
- dync2li1.S (dynein, cytoplasmic 2, light intermediate chain 1 S homeolog)
- dynlrb1.S (dynein light chain roadblock-type 1 S homeolog)
- dynlrb2.S (dynein light chain roadblock-type 2 S homeolog)
- dync1li1.S (dynein cytoplasmic 1 light intermediate chain 1 S homeolog)
- dync1i2.L (dynein, cytoplasmic 1, intermediate chain 2 L homeolog)
- dynlrb1.L (dynein light chain roadblock-type 1 L homeolog)
- dync2i1.L (dynein 2 intermediate chain 1 L homeolog)
- dync1li2.L (dynein cytoplasmic 1 light intermediate chain 2 L homeolog)
- dync1li1.L (dynein cytoplasmic 1 light intermediate chain 1 L homeolog)
- dync1i2.S (dynein, cytoplasmic 1, intermediate chain 2 S homeolog)
- dync2i1.S (dynein 2 intermediate chain 1 S homeolog)
- dync1li2.S (dynein cytoplasmic 1 light intermediate chain 2 S homeolog)
